Zfp180 (zinc finger protein 180)
Mus musculus, RegNetwork

Targets (1):
- Ewsr1 (Ewing sarcoma breakpoint region 1)
